Compound: CLEMIZOLE
Species: Homo sapiens
Database: DGIdb

Targets (9):
- CYP1A2 (cytochrome P450 family 1 subfamily A member 2): DTC
- CYP2C19 (cytochrome P450 family 2 subfamily C member 19): DTC
- CYP2D6 (cytochrome P450 family 2 subfamily D member 6 (gene/pseudogene)): DTC
- CYP3A4 (cytochrome P450 family 3 subfamily A member 4): DTC
- HIF1A (hypoxia inducible factor 1 subunit alpha): DTC
- TRPC3 (transient receptor potential cation channel subfamily C member 3): blocker; GuideToPharmacology
- TRPC4 (transient receptor potential cation channel subfamily C member 4): blocker; GuideToPharmacology
- TRPC5 (transient receptor potential cation channel subfamily C member 5): blocker; GuideToPharmacology
- TRPC6 (transient receptor potential cation channel subfamily C member 6): blocker; GuideToPharmacology
